GLIS1 (GLIS family zinc finger 1)
Homo sapiens, ChEA3 tissue library, cervix

Content: genes co-expressed with the factor in samples of this tissue

Co-expressed genes (300):
GLI2, CTC-295J13.3, EPHX1, SLC35F3, THRA, COL4A3, DISP1, LRRC15, DAB1, IGSF10, FADS2, HS6ST3, NEU4, TUB, CXXC5, SPINK13, SLC38A12, SCARA3, ACKR3, FAM133A, NUMBL, PLAGL1, PDE1C, ERG, DCLK2,
GGT4P, SSBP3, GABRQ, ARMCX2, PEG10, FRAS1, CHST8, RHBDL3, PCBP4, PMM1, ADGRB2, SH3BP5, CHD3, CACNA2D3, C1orf198, HMX2, NPAS4, BP-2171C21.5, SLAIN1, EN1, CRLF1, CABLES1, DPY19L2, ADRA2A, ATG9A,
AMMECR1LP1, CAMK1D, SLCO1B1, COL4A4, TBX15, LRP11, FKBP9, PHETA2, KIF1C, UCP3, A3GALT2, ROBO2, STXBP1, RP11-527L4.9, KCNIP3, NACC2, LSS, FN3KRP, MTCYBP14, SHISAL1, PDE4A, CRTAC1, ZNF503, GLI3, PDX1,
PHC1P1, CNR1, TRIM16L, P3H3, WHRN, NHERF1, ONECUT2, C6, HNRNPUL2-BSCL2, MAPK3, LDLRAD2, CTD-2138O14.1, KRT86, SV2A, SP8, FMN2, MAP3K3, S100A3, MRAP2, RP1-290F12.3, ADGRL2, ZSWIM5, STUB1, G6PD, ALG12,
KLF13, NR2F1, ITGA7, LIMS2, RP1-85D24.3, ABL1, CLDN2, DLG4, FAM234A, DLX1, SRP68P3, HSPA8P4, CDH2, EMP3, ADAMTS3, IRX5, FDPS, SLCO3A1, MXD4, TAB1, GGT7, FGFRL1, PLCXD3, PLA2R1, CDKN2A,
NLGN2, DRP2, RP4-816N1.8, SPINK6, HTR2C, CCND3, RETREG2, LAMP1, HMX3, PPP5C, CDX2, ANO3, MAP4, MAPRE3, CTU1, ANOS1, ACO2, LHX9, GMPPA, NKX3-2, RP11-427P5.3, TULP3, RP11-17P16.2, PRUNE2, ALDH3A1,
TMEM59L, ST8SIA3, AMIGO3, SLCO2A1, PTMS, KCNH1, PGAP3, CBLN3, LTBP3, ENDOG, GUK1, SREBF2, ADAMTS10, RP11-341D18.5, TBC1D3P5, HEXIM1, PTX4, PIK3R3, ITGA11, TSPAN12, NACAD, FBXO32, RNF150, KLHL13, SLC25A23,
PIWIL4, RP11-204M4.1, MEP1B, BIN1, CACNA1G, RP11-574M7.1, PAX4, WNT5A, EPHA3, CRIP3, ECE1, ZSWIM9, CBR1, TSSK3, INTS4P1, RBPMS2, NUCB1, CUX1, ACTN4, CDKN2C, ANO7, PROC, SLC16A9, NPR1, BEGAIN,
EYA4, RTL6, AC090094.1, RP11-726G23.12, TM6SF2, ACLY, C5orf46, MAPKAPK2, TRAF7, SASH1, CCDC107, HCN2, LAMA4, KRT17P7, L1CAM, CALR, ANO10, STMN4, MARK2P9, SLC7A5, SLC25A1, PLOD1, ZNF428, MYOCD, BMF,
WLS, BCORL1, TRIM17, TKT, AKR1C2, MZT2B, WNK1, VWA7, CH17-8C20.4, ACTG1P18, RP11-144O23.8, MLLT1, TPM2, SSC5D, ZNF580, RP11-585F1.6, CAVIN3, TADA3, CCDC185, FADS1, RP11-214K3.5, TMTC2, RP5-1052I5.2, FLOT2, MFAP2,
ERVV-2, GAL3ST2, ATP13A2, TMEM63C, KRT17P5, MINDY4, DGKD, TFAP2E, SRF, CEP131, TMEM160, MEIS1, PAPPA2, NXPH2, MRTFA, INAFM1, LMO4, ZSCAN31, ARL5AP2, TPM1, CELSR3, RP4-730K3.3, ABCA4, SDF4, RP11-411B10.4,
MTSS2, MAZ, NT5DC2, FSTL4, PNKD, RP11-255A11.4, FAR2P4, PITX2, PBX2, ATXN10, PRR7, FAM13C, CD99L2, ZSWIM5P1, COL3A1, PDXP, ZBTB22, RP11-434D2.10, ADGRD1, DLX5, NKAIN3, CDR2, LMO1, TUSC1, GIP
